12941840-Table1
Homo sapiens, Harmonizome dataset GeneSigDB Published Gene Signatures

Study: PMID:12941840
Link: http://genesigdb.org/genesigdb/signaturedetail.jsp?signatureId=12941840-Table1
Set type: PubMedID
Association: gene-PubMedID associations by PubMedID of publication reporting gene signature
Measurement: association by data aggregation

Genes (135):
ABCG2, ACKR3, ADGRE1, ADORA2B, ALDH1L1, ALG11, ALPK3, APC2, APLNR, APOBEC3C, APOM, AQP6, ARHGEF2, ASIC2, ATG4B, CACNB3, CCN2, CCND1, CCNG2, CDC42EP3, CDK18, CELSR2, CHAF1B, CHMP7, CLIC1,
CRY2, CTDP1, CXCL2, CXCL8, CYP1B1, DCHS1, DEPDC5, DHRS2, DUSP4, DUSP5, EEF1E1, ELL, EMP1, ENPP2, ENPP4, EPHA2, EREG, ETV3, ETV5, FAM53B, FLT3LG, FMO2, FOLR1, FOSL1, FUT6,
G0S2, GADD45B, GAMT, GDF15, GFPT2, GPR12, GRAMD1B, HMGB3, HSF4, HSP90AB1, ICAM1, IDUA, IER2, IER3, IHH, IL1RAP, INPP4A, ITGA5, ITGB5, ITPKC, JUND, KCTD2, KDM6B, KDSR, KIFC3,
KLK3, LLGL1, MACF1, MCL1, MCM5, METTL3, MUC1, MUC2, MYO7A, NAT9, NAV3, NFATC1, NNAT, NREP, NXPH4, OSMR, PARP4, PHLDA1, PLAU, PLAUR, PPP2R3A, PRELP, PRG2, PRKACG, PRL,
PTPN12, RAC2, REN, RFTN1, RPS6KA1, SCG5, SCN1B, SFI1, SH2B3, SHB, SLC25A20, SLC2A3, SMAGP, SOX2, SPRED2, SPRY1, SUN2, SVIL, TAP2, TBCD, TESK2, TGFBR2, TMEM158, TMEM184B, TOP3B,
TRAF1, TSC22D1, TSC22D4, TUBA4A, TULP3, UMOD, VASH1, VCY, WWTR1, ZIC2
